Organism: Sus scrofa
Source: Gene Ontology annotations
Aspect: molecular function
Evidence codes: IEA electronic annotation

Genes annotated directly (2):
- BLM (BLM RecQ like helicase): enables, IEA
- WRN (WRN RecQ like helicase): enables, IEA

GO term: telomeric G-quadruplex DNA binding
Binding to telomeric G-quadruplex DNA structures, in which groups of four guanines adopt a flat, cyclic Hoogsteen hydrogen-bonding arrangement known as a guanine tetrad. The stacking of guanine tetrads results in G-quadruplex DNA structures in telomeres.
Identifier: GO:0061849
Parent terms: is a telomeric repeat DNA binding; is a G-quadruplex DNA binding
